# OCILY3 HAEMATOPOIETIC AND LYMPHOID TISSUE TenPx36

Organism: Homo sapiens
Source: Enrichr library CCLE Proteomics 2020
Set type: proteins with high abundance in a cell line or tissue by mass spectrometry
Resource: https://portals.broadinstitute.org/ccle

Genes (1094):
A2ML1, ABCB6, ABI3, ABITRAM, ACAT2, ACD, ACIN1, ACTMAP, ACYP1, ADA, ADAT2, ADCY3, ADI1, ADIRF, ADPRH, ADSS2, AFDN, AFF1, AFTPH, AGAP2, AIMP1, AIP, AKAP8, AKAP8L, AKNA,
ALDOC, ALKBH3, ALOX5AP, ALX4, AMPD3, ANKHD1, ANKRD10, ANKRD12, ANKRD49, APBB1IP, APEX1, APLF, APOA4, APOC2, APOL2, APOM, ARFGAP2, ARFGAP3, ARHGAP11A, ARHGAP17, ARHGAP19, ARHGAP24, ARHGAP25, ARHGAP30, ARHGAP31,
ARHGEF7, ARID3A, ARID3B, ARK2N, ARL5A, ARPC1B, ARPC3, ARPC5, ARPP19, ASPHD2, ASPM, ASXL1, ATF2, ATF3, ATF7IP2, AZI2, B3GNT7, BABAM1, BANK1, BBC3, BCL11A, BCL2, BCL2L11, BCL2L13, BCL3,
BCL6, BCL7A, BCOR, BHMT, BICRAL, BID, BIN2, BIRC5, BKGD, BLM, BLNK, BLOC1S3, BLOC1S4, BLOC1S5, BLOC1S6, BMF, BOD1L1, BOP, BORA, BRCA1, BRD4, BRD9, BTF3, BUB1B, BUD13,
C11orf96, C18orf32, C19orf12, C1orf174, C1orf52, C22orf39, C2CD3, C2orf76, C3orf38, CAAP1, CAMK4, CAPN15, CARD8, CASC3, CBFB, CBL, CBLB, CBX1, CBX3, CCDC117, CCDC12, CCDC124, CCDC174, CCDC25, CCDC28A,
CCDC28B, CCDC32, CCDC43, CCDC57, CCDC86, CCDC88B, CCNB2, CCNB3, CCP110, CCRL2, CCS, CD22, CD2AP, CD37, CD40, CD48, CD53, CD74, CD79A, CD79B, CD82, CD84, CDCA2, CDCA3, CDCA5,
CDKN2AIP, CDV3, CENPF, CEP120, CEP128, CEP170, CEP350, CEP83, CEP95, CETN2, CETN3, CFL1, CGGBP1, CHAMP1, CHGA, CHMP4A, CHMP4B, CHMP5, CHMP7, CHORDC1, CHURC1, CHURC1-FNTB, CIAO3, CIAPIN1, CINP,
CIRBP, CKAP2, CKAP2L, CKM, CKS1B, CKS2, CLEC16A, CLEC2D, CLEC3B, CNDP2, CNN2, CNOT3, CNOT4, CNPY3, COA4, COBLL1, COL9A3, COMMD3, COMMD6, COMP, CORO1A, CORO6, CPSF6, CPSF7, CRB2,
CREB1, CREB5, CREBBP, CREBRF, CRIPT, CRKL, CRLF3, CRTC2, CRYM, CSK, CST5, CT45A1, CT45A5, CTDP1, CTU1, CTU2, CWC15, CXXC4, CYB561A3, CYB5R2, CYB5R4, CYBB, CYRIB, CYTH1, DAPP1,
DBI, DBNL, DBP, DCAF16, DCAF7, DCLK2, DCP1A, DCPS, DCTD, DDI2, DDT, DDX17, DDX24, DDX3Y, DDX59, DDX6, DENND1A, DENND1C, DENND4C, DESI1, DHPS, DLGAP5, DMBT1, DNAAF2, DNAH9,
DNAJA1, DNAJA2, DNAJB1, DNAJC7, DOCK2, DOHH, DPF3, DPH7, DPYSL2, DRC10, DROSHA, DTNBP1, DTX3, DUS3L, DUSP22, DYNC1LI1, E2F8, EAF1, EDC3, EEF1B2, EGLN1, EHD1, EHD3, EIF1, EIF1AD,
EIF1AX, EIF1AY, EIF2D, EIF4B, EIF4E, EIF4ENIF1, ELAC1, ELF1, ELK1, ELMO1, ELP5, EMILIN2, ENO2, ENOPH1, ENPP3, ENSA, ENTPD1, EOLA2, EPG5, EPHB1, EPOP, EPS15, ESCO1, ESD, ESS2,
ETS1, EVI2A, EVI2B, FABP5, FABP6, FAM117A, FAM193B, FAM53B, FAM53C, FBF1, FBRS, FBRSL1, FCER2, FCGR2B, FCHO1, FCHSD2, FCRLA, FDPS, FEN1, FER, FERMT3, FGA, FGFR1OP2, FGL1, FIZ1,
FKBP1A, FKBP3, FKBP5, FNBP1, FOXO1, FOXP1, FRMD4A, FSBP, GAB1, GABARAPL2, GATAD2A, GATAD2B, GATM, GCA, GCG, GEN1, GFAP, GFI1, GGA2, GGA3, GGACT, GIGYF1, GIMAP4, GLI4, GMFB,
GMFG, GMIP, GMPPA, GNAZ, GNG2, GNL3, GON7, GPALPP1, GPATCH2, GPATCH2L, GPHN, GPSM3, GPX3, GRB2, GRHPR, GRIPAP1, GRWD1, GSPT2, GTF2F1, GTF2F2, GTF3A, GTPBP3, GTSE1, HAPLN3, HAUS1,
HAUS2, HAUS6, HAUS8, HBA1, HCFC1, HCK, HCLS1, HDAC6, HDGFL2, HDHD2, HEPHL1, HIRIP3, HIVEP3, HLA-DMA, HLA-DMB, HLA-DPB1, HLA-DQA1, HLA-DQB1, HLA-DRA, HLA-DRB3, HMGB2, HMGB3, HMGCS1, HMGXB3, HMGXB4,
HMMR, HNF1B, HNRNPA3, HNRNPD, HNRNPK, HNRNPUL1, HOXA11, HSH2D, HSP90AA4P, HSP90AB1, HSPBP1, HYCC2, HYPK, ICAM1, ICAM3, IDH3A, IER5, IFT22, IFT46, IGBP1, IGHG1, IGHG3, IGLC2, IGLL5, IGSF21,
IKZF1, IKZF3, IKZF4, IKZF5, IL16, IL4I1, IMPDH2, INCENP, ING5, INIP, INO80C, INVS, IQSEC1, IQSEC2, IRF2, IRF4, IRF5, IRF7, IRF8, IRF9, IRGQ, ISG20, ISL2, ITGAL, ITIH1,
ITSN2, IVNS1ABP, JADE3, JDP2, JMJD1C, JPT1, JUNB, JUND, KBTBD4, KCNQ5, KCTD17, KDM2B, KDM3A, KDM4B, KDM6B, KIAA0586, KIAA1143, KIAA1191, KIZ, KLF13, KLHDC3, KLHDC8B, KLHL14, KMT2D, KMT2E,
KNG1, KNSTRN, KRI1, LAGE3, LAP3, LAPTM5, LATS1, LCP1, LENG1, LIMD1, LIMK1, LIPE, LPL, LPXN, LRCH3, LRFN1, LRRC25, LRRC32, LRRFIP2, LSM14A, LSM14B, LSM7, LSP1, LUC7L, LYRM2,
LYSMD2, MACIR, MAML2, MANF, MAP1S, MAP2K1, MAP4K1, MAP4K2, MAP9, MAPK1, MAPRE2, MARF1, MASP2, MBD1, MBD2, MBLAC1, MBNL3, MDM4, MDP1, MED19, MED26, MEF2C, METTL1, MEX3C, MGAT3,
MICAL3, MIDEAS, MIF, MKI67, MKNK2, MKRN1, MMRN2, MNDA, MNX1, MOB1B, MOB3A, MPEG1, MPG, MPHOSPH6, MPHOSPH8, MPI, MPLKIP, MRGBP, MRI1, MRNIP, MS4A1, MSTO1, MT-ATP6, MT-ND4, MTFP1,
MTMR14, MTMR3, MTURN, MVD, MYBL2, MYL12A, MZB1, NAA10, NAF1, NAGK, NAP1L1, NAP1L4, NARF, NCAPH, NCF1B, NCF2, NCKAP1L, NCOA3, NCOA5, NCOA6, NDE1, NEDD1, NEDD4L, NEDD9, NEIL1,
NEK6, NEK9, NFAT5, NFATC1, NFATC2, NFATC2IP, NFATC3, NFATC4, NFKB1, NFKB2, NFKBIE, NFX1, NFYA, NGLY1, NHP2, NIBAN3, NIN, NIT1, NLRP1, NLRP2, NOL12, NOL8, NOPCHAP1, NOSIP, NR3C1,
NSFL1C, NSMCE2, NSMCE3, NTMT1, NUBP1, NUBP2, NUDCD2, NUDT5, NUFIP1, NUP214, NUP50, NUSAP1, NXT2, OBI1, OGFR, OGFRL1, OGN, OLFM1, OSER1, OTUD3, OTUD6B, OTUD7A, OXSR1, PA2G4, PABIR1,
PAK2, PAK3, PARP10, PASK, PATL1, PAX2, PAX5, PAX7, PBLD, PCBP1, PCDH12, PCF11, PCIF1, PCK1, PCNA, PCNP, PDCD2L, PDCD7, PDIA2, PDXP, PEA15, PEX19, PFDN4, PFDN5, PFN1,
PGAP4, PGK1, PHACTR2, PHF11, PHF5A, PHF6, PHPT1, PHRF1, PHYHD1, PIAS2, PIH1D1, PIK3C2B, PIK3CD, PIM2, PIN4, PINX1, PITPNB, PJA2, PKIG, PLA2G2D, PLCG2, PLCL2, PLD4, PLEK, PLEKHG2,
PLEKHO1, PLS3, PMAIP1, PMS2CL, PNMA8A, PNN, POLD2, POLD3, POLD4, POLH, POLR2M, POLR3G, POU2AF1, POU2F1, POU2F2, POU3F1, PPA1, PPFIBP2, PPID, PPIL3, PPM1A, PPM1L, PPP1R2, PPP1R35, PPP1R9B,
PPP5C, PPP6R1, PQBP1, PRCC, PRDM2, PRG4, PRKRA, PRPF3, PRPF4, PRRC2C, PSMD4, PSME1, PSME2, PSME3IP1, PSMF1, PSTPIP1, PSTPIP2, PTPN1, PTPN22, PTPRC, PTPRCAP, PTPRE, PTPRJ, PTRHD1, PTTG1,
QKI, QRICH1, QTRT1, QTRT2, R3HCC1, R3HCC1L, RAB29, RAB30, RAB33A, RAB3IP, RABGAP1L, RAC1, RAC2, RAD18, RAD23A, RAMAC, RANBP1, RANBP3, RAPGEF1, RASA4, RASSF2, RASSF5, RAVER1, RBAK, RBIS,
RBM26, RBM27, RBM33, RBM42, RBM4B, RBM6, RBPJ, RCHY1, RECQL4, REL, RELA, RELT, RFTN1, RFX5, RFXANK, RFXAP, RGS1, RGS10, RGS3, RHOH, RHOJ, RILPL2, RIMKLB, RIPOR2, RMND5B,
RNASE6, RNASEH2A, RNASEH2C, RNF113A, RNF114, RNF126, RNF169, RNF181, RNF187, RNF214, RPAP2, RPAP3, RPE, RPGR, RPGRIP1L, RPL30, RPS27A, RPS5, RRAGD, RRP15, RSRC2, RTBDN, RTCB, RTEL1, RTF2,
RTRAF, RUBCN, RUBCNL, RUNX1, RXRB, S100PBP, SAFB, SAMD1, SAMSN1, SAP30BP, SART1, SASH3, SAXO6, SCAF11, SDE2, SEC11C, SEC16A, SECISBP2, SELL, SEMA7A, SENP7, SENP8, SEPTIN3, SERBP1, SERF2,
SERGEF, SETBP1, SF1, SF3B2, SFI1, SGF29, SGO2, SGTA, SGTB, SH2D3C, SH3BP1, SH3BP5, SH3KBP1, SIKE1, SIPA1L2, SIRAL2, SIRT2, SIT1, SLAIN1, SLBP, SLC15A1, SLC4A1AP, SLC66A2, SLC6A11, SMAD2,
SMAD4, SMAP1, SMARCA2, SMARCAL1, SMG9, SMTN, SNAPC2, SNAPC4, SNRPA, SNRPD2, SNUPN, SNX11, SNX14, SNX22, SNX29, SNX29P2, SOS2, SOWAHD, SOX5, SP140, SP2, SP3, SPATA2, SPC25, SPIN2B,
SPON2, SREBF2, SRF, SRI, SRP19, SRSF1, SRSF3, SS18, SSNA1, ST13, STAP1, STARD4, STARD5, STAT3, STAT5A, STAT5B, STAT6, STAU1, STEEP1, STIP1, STK10, STK3, STK38L, STK4, STXBP6,
SUGT1, SULT1E1, SWAP70, SWSAP1, SYK, SYNRG, TAB1, TACC3, TAGLN2, TANGO2, TANK, TARBP2, TATDN2, TATDN3, TBC1D22A, TBC1D25, TBL1X, TBL1XR1, TCEA1, TCEAL1, TCEAL5, TCF4, TCL1A, TDP1, TEF,
TESC, TET1, TET2, TEX11, TFDP1, TFEB, TFPT, THBS4, THTPA, TICAM1, TIFA, TIPRL, TJAP1, TLE3, TMA16, TMA7, TMED8, TMEM102, TMEM106A, TMEM109, TMEM131L, TMEM268, TMF1, TMPRSS11E, TNFAIP3,
TNFAIP8, TNFRSF13B, TNFRSF13C, TNIK, TNKS2, TNRC6B, TOP1, TOX, TOX2, TOX4, TPM3, TPM4, TPX2, TRAF3, TRAF3IP3, TRAF5, TRAFD1, TRAK1, TREX1, TRIB1, TRIM28, TRIM46, TRIP10, TRIR, TRMT6,
TRMT61A, TROAP, TSC22D2, TSLIG1, TSLIG2, TTC1, TTC28, TTC9C, TTI2, TTK, TUBGCP6, TXNL1, TYK2, U2AF2, UBA5, UBALD1, UBAP2L, UBE2C, UBE2L3, UBE2L6, UBE2N, UBE2NL, UBOX5, UBQLN4, UBXN1,
UFM1, UNC119, UNKL, UPRT, UROS, USF1, USF2, USP19, USP38, UTY, VASP, VAV2, VBP1, VEZF1, VGLL4, VPS4A, VPS4B, VPS72, WASF2, WASHC2C, WBP4, WDFY4, WDR33, WDR53, WDR89,
WIZ, WNT10A, XIAP, XRN1, XYLB, YAF2, YDJC, YJU2, YLPM1, ZBTB17, ZC3H11A, ZC3H14, ZC3H15, ZC3H4, ZC4H2, ZEB1, ZFAND1, ZFAND3, ZFAND5, ZFAND6, ZFP37, ZFP62, ZFP91, ZFYVE1, ZKSCAN2,
ZKSCAN3, ZMAT3, ZMAT5, ZMYM5, ZMYM6, ZNF143, ZNF16, ZNF189, ZNF213, ZNF24, ZNF275, ZNF281, ZNF296, ZNF319, ZNF324, ZNF33A, ZNF341, ZNF384, ZNF395, ZNF408, ZNF410, ZNF414, ZNF433, ZNF460, ZNF467,
ZNF484, ZNF526, ZNF544, ZNF580, ZNF581, ZNF597, ZNF646, ZNF706, ZNF771, ZNF776, ZNF787, ZNF8, ZNF836, ZNF93, ZNHIT3, ZNRD2, ZPR1, ZSCAN29, ZSWIM3
